Gene list: BL653 (CUL7)
Species: Homo sapiens
Database: Harmonizome dataset NURSA Protein Complexes
Set type: protein complex
Association: protein-protein complex associations by identification of protein in complex recovered using IP-MS
Measurement: protein complex by immuno-precipitation followed by mass spectrometry

Genes (92):
NUCLEOLIN, RPL8, HSPA5, HSPA8, TUBA1C, ESPN, SMC3, FUBP1, CEP131, CCT3, TRIM28, UBE4B, HLTF, MSANTD2, DDX21, RACGAP1, RPS4X, H2AZ2, DKC1, TNPO2, HSP90AB1, MATR3, UBL7, HNRNPK, ARHGEF2,
LMNA, TARDBP, CCT5, HSPA1A, NOLC1, HNRNPM, GTF2I, RPS25, DSP, HNRNPU, NPM1, MYH9, MAD1L1, HSPA1L, SP1, CCT8, ZNF567, DDX5, CLCF1, EXOSC3, RBM39, CSTA, HDAC1, FLNA, TUBB4B,
PCBP1, MYL12B, EXOSC10, WAPL, RPLP2, DCD, CDC5L, DDX39A, RPL7, VIM, DSG1, MKI67, HSPB1, RPL11, MTA3, MTHFS, EEF1A1, POLDIP3, MYL6, ACTB, NUMA1, HSPD1, UBAP2L, SNU13, TUBB,
CCAR2, PSMD11, RANGAP1, ABCA12, NFYA, HSP90AA1, PCBP2, RFC2, TOP2A, TOP2B, PARP1, NDRG1, NOP2, RPL12, CLIP1, PTBP1, KHSRP
